Organism: Homo sapiens
Source: Enrichr library Rummagene transcription factors
Set type: gene sets mined from supplementary tables of open-access papers
Resource: https://rummagene.com/

Genes (23):
GSTA1, GSTA2, GSTA3, GSTA5, GSTM1, GSTM2, GSTM3, GSTM4, GSTM5, GSTO1, GSTO2, GSTP1, GSTT1, GSTT2, GSTT2B, HMOX1, KEAP1, MGST1, MGST2, MGST3, NFE2L2, NQO1, TXNRD1

Set: PMC10202654-mmc6.xlsx-KEGG Cancer pathway-KEAP1-NRF Signaling NKRF
Study: PMC10202654
